regulation of protein localization to centrosome (GO:1904779)
Caenorhabditis elegans, WormEnrichr library Coexpression Predicted GO Biological Process 2018

Set type: genes predicted for the term from their co-expression with genes already linked to it

Genes (200):
abi-1, acly-2, aka-1, ani-1, apx-1, C01F1.6, cdc-25.1, cdc-48.1, cdc-48.2, cdc-7, cdk-2, cdt-2, ced-3, cept-2, cgh-1, chin-1, clk-2, cpar-1, cpb-1, cpb-3, cpg-1, cpg-2, crml-1, csb-1, cul-3,
cye-1, cyk-4, cyld-1, cyp-31A2, cyp-31A3, czw-1, dagl-2, daz-1, dna-2, dog-1, dro-1, drp-1, dsh-2, ect-2, edc-3, efa-6, egg-4, egg-5, eif-2A, elli-1, exo-3, F25G6.9, F26F2.7, F40F8.11, F52B5.2,
gex-3, gfat-1, gfat-2, gla-3, gld-1, gld-3, gld-4, glh-2, glp-1, gon-14, gpa-16, hat-1, hcp-1, hcp-4, hda-1, him-1, him-17, him-6, hira-1, hop-1, hpo-9, hrde-1, hrpk-1, hsr-9, icp-1,
ife-3, ifet-1, ima-1, ima-2, imb-2, imb-3, isw-1, K12D12.5, kars-1, kca-1, kin-4, klp-19, lem-3, lem-4, let-711, let-99, lex-1, lin-36, lin-41, M04F3.5, marc-3, mat-1, meg-1, meg-2, meg-4,
mel-28, mes-1, mex-1, mex-5, mex-6, mre-11, mrp-4, mrp-7, msh-6, mut-7, mys-2, nasp-2, natc-1, nmy-2, nos-1, nos-3, npp-10, npp-14, npp-3, npp-7, npp-9, nprt-1, ntl-2.2, ntl-3, ntl-9,
oma-2, orc-1, par-3, par-4, pgap-1, plk-1, plk-2, pold-1, pole-1, polh-1, prg-1, ptr-2, puf-3, puf-5, puf-6, puf-8, pup-2, pygl-1, rad-51, rcor-1, rga-3, rga-4, rme-2, rnp-8, rpn-1,
rpn-2, rpn-5, rpt-1, rsa-2, samp-1, scc-1, scc-3, sec-31, sel-5, sep-1, set-9, smc-4, snpc-1.2, spd-1, spd-2, spn-4, sqv-1, sqv-5, srgp-1, such-1, sun-1, taf-6.2, tbc-2, tbc-20, tbcd-1,
tim-1, tlk-1, tpxl-1, uba-1, uba-2, ufd-3, ulp-2, usip-1, usp28, vacl-14, vbh-1, vps-35, wago-4, wee-1.3, wip-1, wrn-1, wve-1, xpf-1, Y57A10A.31, zif-1, zipt-7.1, zwl-1, zyg-11, zyg-12, zyg-9
